# mannose catabolic process

Organism: Escherichia coli K-12
Source: Gene Ontology annotations
Aspect: biological process
Evidence codes: IMP mutant phenotype

The chemical reactions and pathways resulting in the breakdown of mannose, the aldohexose manno-hexose, the C-2 epimer of glucose.

Genes annotated directly (1):
- manA (mannose-6-phosphate isomerase): acts upstream of or within, IMP PMID:4862193

Identifier: GO:0019309
Synonyms: mannose breakdown; mannose catabolism; mannose degradation
Parent terms: is a mannose metabolic process; is a hexose catabolic process
